cupric reductase (NADH) activity
Escherichia coli K-12, Gene Ontology annotations

Catalysis of the reaction: 2 Cu2+ + NADH = 2 Cu+ + H+ + NAD+.

Identifier: GO:0008823
Parent terms: is a oxidoreductase activity, acting on metal ions, NAD or NADP as acceptor
Aspect: molecular function
Evidence codes: EXP inferred from experiment; IDA direct assay; IEA electronic annotation

Genes annotated directly (2):
- ndh (NADH:quinone oxidoreductase II): enables, EXP PMID:10510271; IEA
- rclA (cupric reductase RclA): enables, IDA PMID:31988242
